Organism: Arabidopsis thaliana
Source: Gene Ontology annotations
Aspect: biological process
Evidence codes: IMP mutant phenotype

Genes annotated directly (1):
- NRAMP2 (NRAMP metal ion transporter 2): acts upstream of or within, IMP PMID:28913895

GO term: cellular response to manganese ion
Any process that results in a change in state or activity of a cell (in terms of movement, secretion, enzyme production, gene expression, etc.) as a result of a manganese ion stimulus.
Identifier: GO:0071287
Synonyms: cellular response to manganese
Parent terms: is a response to manganese ion; is a cellular response to metal ion
